# hindlimb morphogenesis

Organism: Mus musculus
Source: miEAA, miRPathDB GO Biological process mature

microRNAs (9):
- mmu-miR-135a-5p
- mmu-miR-135b-5p
- mmu-miR-23a-3p
- mmu-miR-23b-3p
- mmu-miR-449b
- mmu-miR-449c-5p
- mmu-miR-511-5p
- mmu-miR-532-5p
- mmu-miR-582-5p
